Gene list: protein farnesylation (GO:0018343)
Species: Drosophila melanogaster
Database: FlyEnrichr library GO Biological Process GeneRIF
Set type: genes linked to the term through PubMed papers that mention both

Genes (14):
- kuk (kugelkern)
- Rab11 (Rab11)
- Pde6 (Phosphodiesterase 6)
- pk (prickle)
- Rab1 (Rab1)
- Lam (Lamin)
- Ggamma1 (G protein gamma subunit 1)
- Ras85D (Ras oncogene at 85D)
- temp (tempura)
- Ykt6 (YKT6 v-SNARE)
- Vang (Van Gogh)
- Lkb1 (Lkb1 kinase)
- Coq2 (Coenzyme Q biosynthesis protein 2)
- LamC (Lamin C)
